Organism: Homo sapiens
Source: Alliance of Genome Resources disease annotations
Evidence codes: IAGP association of genotype and phenotype

Associated genes (1):
- IQSEC2 (IQ motif and Sec7 domain ArfGEF 2): implicated, IAGP

Disease: X-linked neurodevelopmental disorder with poor or absent speech and behavioral abnormalities
A syndromic X-linked intellectual disability characterized by global developmental delay apparent from infancy, hypotonia with delayed walking or inability to walk, severe-to-profound intellectual disability with poor or absent speech, and early-onset epilepsy that has material basis in hemizygous or heterozygous mutation in the IQSEC2 gene on chromosome Xp11. Females may be less severely affected than males.
Identifier: DOID:0070698
Synonyms: NEDXSB
Parent terms: is a syndromic X-linked intellectual disability; is a X-linked dominant disease
